PRDM9
Homo sapiens, Harmonizome dataset Pathway Commons Protein-Protein Interactions

PR domain containing 9. The PR domain is a protein-protein interaction module of about 100 amino acids. PR domain-containing proteins, such as PRDM9, are often involved in transcriptional regulation (Jiang and Huang, 2000 [PubMed 10668202]).[supplied by OMIM, Mar 2008] (NCBI Entrez Gene Database, 56979)

Link: http://www.ncbi.nlm.nih.gov/gene/56979
Set type: interacting protein
Association: protein-protein associations from low-throughput or high-throughput protein-protein interaction data
Measurement: association by data aggregation

Genes (27):
H2BC12L H2BC12 H3C15 H2AB1 H2AC20 H2AC14 H2AC19 H2AX H2BC3 H2BC13 H2BC11 H2AZ1 H2BC15 H3-3A H2BC26 H2AC7 H2BC1 H4C6 H2BC5 H3C2 H2BC9 H2AC6 H2BC7 H2BC21 H2AC4
H2BC17 H2BC14
